Organism: Homo sapiens
Source: ChEA3 tissue library, hematopoietic
Content: genes co-expressed with the factor in samples of this tissue

Co-expressed genes (300):
MARCHF11, PHYHIPL, RGS5, FAM163B, MAB21L1, PHOX2A, ELAVL4, HAND2, STMN2, HRH3, NRCAM, DDC, CPLX2, TAGLN3, TH, SHC3, TLX2, CNTFR, HMX1, CH17-140K24.5, TRIM67, NEFL, PRPH, SLC18A3, SNAP91,
SCG2, TFAP2B, CLVS2, MAB21L2, VIP, MAP2, FAM167A, TBX3, INA, HOXC5, GAP43, ADAMTS19, CHGA, L1CAM, PHF21B, NEFM, NSG2, NMNAT2, CDK5R2, GNAO1, PCDHA8, GPR50, PLPPR5, FABP6, CHST8,
SYNPO2, LGR5, SYN2, MEX3A, PCDHB4, TPBGL, ODAM, PCDHB6, CELF3, ADAMTS9, SCRT2, ST8SIA2, IGSF9B, PHOX2B, KIF5C, TBX2, FAIM2, CHRM2, TUB, DPYSL4, GRIA2, UNC5B, NKAIN1, SRRM3, CNTN2,
PTN, PRSS12, VGF, HOXC8, INSM2, DQX1, SLITRK6, RIMS4, HOXD9, KIF21A, MTUS1, SCGN, DOK4, HOXC4, SNAP25, SFRP1, RP11-415I12.2, AC009336.19, RTL5, RIMBP2, SLC6A15, PCDHA12, PDZD4, CEND1, HOXD4,
ASCL1, NACAD, GAL3ST3, XKR7, INSRR, CACNG7, KIF26B, SCRT1, AC009014.3, TCEAL7, CHRNB2, UCHL1, KLHL13, MLLT11, CBLN1, RBFOX2, PCDHA11, FEV, ANK2, RP11-656G20.1, CCND1, KCNC1, IGFBPL1, MAP1B, PLPPR4,
C14orf132, JPH4, ATP1A3, GRIN1, LRRTM1, TWIST1, EML5, UNC5C, VAX2, PFN2, RET, HOXD8, PDIA2, ADAM23, TUBB2B, TBX20, PCDHA2, TMEM151B, B4GALNT1, LRRC4B, DKK1, OLFM2, CRMP1, RASL11B, OR5AO1P,
CRABP2, FAM222A, NES, TMEM198, KCNJ8, SYT4, HOXD3, TRIO, HR, ACTL6B, KIAA0408, DPT, SCG5, MACROH2A2, PCDHAC2, RAI2, GPRIN1, DGKI, MARK1, POPDC3, ISL1, GATA3, CACNG4, PRSS3, ABCD2,
COL22A1, GREM1, CNTN1, PCDHA14, CSRNP3, UNC5A, SPATS1, DCX, IL13RA2, CDH24, EDNRA, GULP1, CAMSAP2, PCDHGC4, SCARF2, DCHS1, TRIL, RNF112, CEP44, IGFBP5, PCDHGC3, HCN2, ELAVL3, RP11-359E7.3, XPR1,
NCS1, ATP2B3, NCAM1, CPE, TCAF1, SEZ6L2, KCNQ2, RP3-403A15.5, ALCAM, RGS4, PCDHB10, TEAD1, ZNF536, PTPRN, FERMT2, ARHGEF25, KIF26A, SMAD9, BCHE, KCTD16, CCDC3, CAMKV, NPY2R, B4GALNT4, MSANTD3-TMEFF1,
DAB2IP, GNG4, C1QL4, TAFA5, FDCSP, KIF3C, CHRNA3, TUBB3, MTCL3, FAM163A, CCDC89, SYT1, RTN1, GAL, VANGL2, ADGRL1, TBX22, ESRRG, KRTAP5-2, ANTXR1, NYAP1, MYO1B, MXRA7, ABCA3, DDR2,
SLC7A2, RBP1, TRAM1L1, GALNT13, STOX2, GDAP1L1, YWHAQ, RP11-834C11.12, HPCAL4, HEY1, PRELID1P2, PRIMA1, RP11-703I16.2, KCTD12, DBN1, GFRA2, CTXN2, RP11-746P2.3, ADAM22, PCDHA1, RAB3A, HSPA12A, WI2-2221J1.1, RP11-178C3.8, TMEM108,
SCG3, PTMS, DPYSL5, ENPP2, NRAS, SEMA6D, HMGCLL1, SEZ6L, OGDHL, SOX11, PGAP1, TMEM178B, ENAH, ENO1P2, CXXC4, HS3ST5, MAP6, TTBK1, ELOVL4, SHISA3, ARVCF, TM4SF4, FAM131C, ADCYAP1R1, NETO2

Transcription factor: MYCN (MYCN proto-oncogene, bHLH transcription factor)
